Organism: Rattus norvegicus
Source: Gene Ontology annotations
Aspect: molecular function
Evidence codes: IEA electronic annotation; ISO sequence orthology

Genes annotated directly (1):
- Eif2s1: enables, IEA; ISO

GO term: cap-dependent translation initiation factor activity
A translation initiation factor activity that enables the recognition and binding to the 7-methylguanosine cap structure at the 5' end of eukaryotic mRNAs, promoting ribosome recruitment and assembly and translation initiation in a cap-dependent manner.
Identifier: GO:0160296
Parent terms: is a translation initiation factor activity
